Gene list: GOMF_SCAVENGER_RECEPTOR_ACTIVITY
Species: Homo sapiens
Database: MSigDB 2026.2.Hs, GO molecular function
Description: scavenger receptor activity
Exact source: GO:0005044

Members (32):
- ACKR3 (atypical chemokine receptor 3)
- ACKR4 (atypical chemokine receptor 4)
- AGER (advanced glycosylation end-product specific receptor)
- CD163 (CD163 molecule)
- CD163L1 (CD163 molecule like 1)
- CD36 (CD36 molecule (CD36 blood group))
- CD6 (CD6 molecule)
- COLEC12 (collectin subfamily member 12)
- CXCL16 (C-X-C motif chemokine ligand 16)
- DMBT1 (deleted in malignant brain tumors 1)
- EGFEM1P (EGF like and EMI domain containing 1, pseudogene)
- ENDOU (endonuclease, poly(U) specific)
- ENPP1 (ectonucleotide pyrophosphatase/phosphodiesterase 1)
- ENPP2 (ectonucleotide pyrophosphatase/phosphodiesterase 2)
- LGALS3BP (galectin 3 binding protein)
- LRP1 (LDL receptor related protein 1)
- MEGF10 (multiple EGF like domains 10)
- MEGF6 (multiple EGF like domains 6)
- MSR1 (macrophage scavenger receptor 1)
- PRG4 (proteoglycan 4)
- SCARA3 (scavenger receptor class A member 3)
- SCARA5 (scavenger receptor class A member 5)
- SCARB1 (scavenger receptor class B member 1)
- SCARB2 (scavenger receptor class B member 2)
- SCARF1 (scavenger receptor class F member 1)
- SCARF2 (scavenger receptor class F member 2)
- SCART1 (scavenger receptor family member expressed on T cells 1)
- SSC4D (scavenger receptor cysteine rich family member with 4 domains)
- SSC5D (scavenger receptor cysteine rich family member with 5 domains)
- STAB1 (stabilin 1)
- STAB2 (stabilin 2)
- VTN (vitronectin)
